Set: female reproductive organ benign neoplasm
Species: Homo sapiens
Database: Harmonizome dataset DISEASES Text-mining Gene-Disease Association Evidence Scores
Set type: disease
Association: gene-disease associations from automated text-mining of biomedical literature
Measurement: association by text-mining

Genes (299):
GNRH1, PGR, HMGA2, MED12, ESR1, RAD51B, FH, IVL, FAM9A, UPK3A, ZSCAN12, NFE2L1, CPXCR1, TSC2, PCNA, BOD1, KPNA6, CHRAC1, COMT, ISOC1, LHFPL3, MAP1LC3C, IGF1, VCAN, DCAF5,
CALD1, TNRC6B, KLF11, ORC5, ADH1A, COG5, AHRR, PPP2R1A, TRIP6, CRABP2, PCP4, CDK19, AP1S2, PCOLCE, VBP1, COX6C, CMTM5, SLC7A8, KRT20, KRT7, MAPK12, LHFPL6, NXF5, GDF10, CCNG1,
TP53, KIF5C, TGFB3, FN1, CLEC2A, ESR2, CYP17A1, TET3, PLAAT3, CYP19A1, SMUG1, RGS7, RB1, CYP1A1, JAZF1, LAMB1, TAF1L, YWHAE, BCL2, TSC1, DNER, MIR363, HNRNPM, SUZ12, GLRA1,
FMOD, ARSH, LPP, DLX6, LINC00207, CYP1B1, SPARCL1, GRIA2, PIK3R3, HMGA1, CKLF, DNTT, TAP1, OXTR, MIR217, ADM, NR2F1, CDK2, BET1, RXFP1, MYBL1, YWHAG, POLE, ARID1A, PEPD,
IGF2, ETS2, BAX, PTGER3, SERPINB5, GABRE, CRMP1, NCOR2, CCND1, NCBP1, CLDN3, RXFP2, CDK8, CCNC, BAG6, DLEC1, TP63, SPTB, MMP3, CYP2B6, SMAD2, PLD1, BSG, CD34, TRPC4,
SKI, GAST, CLDN18, TAB1, VAV2, INHBA, ACTB, RAD51, CYP2A13, WT1, EDNRA, AGTR2, FLCN, CASP3, EDN1, TET1, CTNNBIP1, CLDN4, SELE, CUX1, DDX53, MMP1, SHBG, TIMP2, TRPM6,
EGR1, ENO2, ACTG1, ACVR1B, AURKAIP1, ZNF217, ZYX, CCNB2, COL4A2, PTCH2, MLLT3, KRAS, CTNNB1, TGFB1, SMAD3, NR2F2, S100A1, CALB2, S100G, PTGFR, PCDH11X, SOX18, WNT7A, ESM1, CCL25,
BCAN, HSD17B2, IL17B, TGFBR2, IFITM1, VEGFA, NRAS, DCX, FGF2, TNXB, SULT2A1, PLD2, HDAC8, TNXA, HRAS, TXNDC9, DIO2, DNMT3A, S100A11, MIR137, TAF1, PPP1R15A, PIK3CA, GJA1, AR,
LIFR, SLC7A5, EXO1, F8, COL2A1, PPARG, SLC16A1, DPT, CCN4, CYP26A1, COL1A1, CCN2, PTHLH, CAPN6, TIMP1, SLC3A2, CALCRL, PLAG1, MTOR, LAMB3, TRPC3, CA6, GRB2, TYMP, MAGEC1,
CYGB, NHS, SEM1, MUC5B, SYP, STK11, CDX2, NCAM1, THBD, ST14, ZMPSTE24, PADI4, POU5F1, STAR, WFDC2, S100P, TNFRSF10B, CYLD, TOP3A, GHSR, LGALS7, TG, HPSE, CHGA, ETS1,
MSLN, DKK1, HNF1B, BIRC5, HGF, CDKN2A, WRN, VIM, KRT18, GATA3, PDGFC, TRPM7, SRC, EBAG9, MRI1, KCNJ8, SOX4, YARS1, CASP4, CCR4, MMP2, RHAG, UBA52, TGFA, TRPC1,
AKAP13, SEPTIN5, IGFBP6, EBF1, FOS, SPHK1, MCF2, MYF5, MIB1, GFER, CYP21A2, AFP, SELL, LGALS3, BRCA1, IGFBP1, LMNA, KRT8, FUT4, PTEN, NTS, LTF, HSD17B1, SELENBP1
